GOMF_DEAD_H_BOX_RNA_HELICASE_BINDING
Homo sapiens, MSigDB 2026.2.Hs, GO molecular function

DEAD/H-box RNA helicase binding

Exact source: GO:0017151

Members (9):
SMAD5, CASC3, SMAD3, ETV3, AKAP8L, SP7, DROSHA, SMAD1, POT1
